Organism: Homo sapiens
Source: ChEA3 tissue library, lymphatic
Content: genes co-expressed with the factor in samples of this tissue

Co-expressed genes (300):
GTF2H1, SNX14, RP3-382I10.7, CHIC1, CMTR2, RARS2, DIMT1, PRKAA1, MBLAC2, PDCD6IP, ARL6, GTF2E1, TPP2, SHLD3, ALKBH8, BTBD10, BNIP2, RBM45, ETAA1, RP11-386I14.2, ANKRD13C, XPNPEP1, SERINC1, TAF9B, TRAPPC6B,
MYL12B, FAR1, PLD1, FPGT, LYPLA1, EPS15, EXOC6, GNPDA2, FAM124B, TMX3, AP1AR, EIF5A2, RCHY1, TBK1, KCTD9, ZNF181, AMMECR1, RP11-686D22.7, MARCHF7, AL022067.1, RAB6A, SPATA7, GIMAP8, ATG5, SAR1A,
LONRF3, CASP4, FRG1CP, KIFBP, KIAA1586, FAM185A, ASNSD1, ZNF30, NCK1, RP11-686D22.3, ATAD1, CDC23, RP11-927P21.5, CNOT7, OTUD6B, SLC35B3, DENND10, HCFC2, RAB11A, MBNL1, ZUP1, BZW1P2, C1GALT1C1, GIMAP6, F2R,
HNRNPCP1, UPRT, LRCH2, B3GLCT, SERINC3, LMAN2L, MSANTD3, ALKBH1, ZMYM1, S1PR1, TTC27, KPNA3, SPIN2B, MCU, AC005517.3, DPY19L1, PIGK, TRIM37, EXOC8, MTERF2, TPK1, ADD3, TMX2P1, ARPP19, CCDC188,
SMCO3, TVP23B, ZNF287, APOL3, ZSWIM3, FAM114A2, TBPL1, UBE4A, PIR, CDC42, RAB5A, GIMAP5, STXBP3, ARMCX5, MFSD8, ZNF75D, RNF146, NUP54, ZNF615, DOLK, ZMPSTE24, SMARCAD1, ARL8B, THUMPD1, ST6GALNAC3,
ARFGAP3, TRIM35, TIGD6, UBA3, SEPTIN11, RBM7, STT3A, SFXN3, WDR35, POLR3F, MOSPD2, MTMR2, MAP7D3, FLRT2, KLHL20, TMEM123, ABCA11P, PURG, GYPC, POLR1F, SEC63P1, DNAJB4, CDC50A, CH17-258A22.4, UNC50,
GOLGA7, MICU3, MARCHF3, PRRC1, KYAT3, CDPF1, ZNF132, RP11-500M8.7, ELMOD2, PPP6C, HACL1, MED21, ELOVL5, RCBTB1, MOSPD1, ZDHHC6, VEZT, PECAM1, WDR48, PPP4R1, ARL6IP1, ABHD13, SLC71A1, POLR3B, EXD2,
SEMA3A, AP3M1, CCDC82, STARD3NL, RP11-85G20.2, BMX, WBP1LP2, GSKIP, HSPA8P15, FKBP1B, ZFYVE9, MRFAP1L1, THAP10, FAM174A, NUDCD1, ARMC1, PWP1, RP1-317E23.6, REEP3, TNIK, AC084219.2, RASSF8, CDK7, RP11-734E19.1, ZBTB9,
KLHL9, DUS4L, TMEM50A, GIMAP7, PLSCR4, GIMAP1-GIMAP5, RP11-632K20.2, RP4-730K3.3, CPNE8, ATP4B, GLIPR2, ARL4A, MYCT1, ORC5, GIMAP4, TSN, SEC14L1P1, RARS1, NDUFA9P1, PRORP, VANGL1, FAM185BP, FSBP, ZNF354A, PHKA1P1,
UXS1, IARS2, EEF1A1P16, CCNG1, SLC35G1, TMEM135, RTCA, CHM, EID3, RP4-734P14.4, CLP1, FOXN2, RP11-244H3.4, PDP1, KBTBD4, SLC38A2, PRKAR1A, RBM3, HCRTR1, IBTK, PTPRE, RABL3, PRRG1, UBLCP1, ANO10,
PIGN, ZNF521, ZSCAN26, VIPAS39, MAP3K7, ZBED8, GNG12, PHACTR2, ORMDL1, TNFRSF11A, HMOX2, TSEN15, PPP1R12A, RP11-748H22.1, NKIRAS1, POLR2B, ZSWIM5, ULBP3, FHIP2A, NMT2, CRIM1, GPR180, TM4SF18, EXOC2, CDH5,
TFPI, GIN1, RP11-514P8.7, PDE8A, PRMT6, USP13, ANO7, PPIHP1, MED23, SGMS1, RSU1P1, EIF2A, HSPA13, EFEMP1, RP11-835E18.4, SRP54, ATE1, PPP2R3C, TGM4, ELAPOR2, PET117, P2RX4, NDRG3, RP11-466H18.1, FBXO38

Transcription factor: ZNF449 (zinc finger protein 449)
